# Atrial Dilation and Standstill

Organism: Homo sapiens
Source: Rat Genome Database disease ontology annotations
Evidence codes: IAGP association of genotype and phenotype

Genes annotated directly (1):
- MYL4 (myosin light chain 4): susceptibility, IAGP PMID:29080865

Further genes annotated to more specific terms (3):
GJA5 NPPA SCN5A

Identifier: DOID:9002195
Synonyms: atrial dilated cardiomyopathy with atrial standstill
Parent terms: is a cardiomyopathy
Child terms with annotated genes: atrial standstill 1 (3); atrial standstill 2 (2)
